Organism: Mus musculus
Source: miEAA, miRTarBase mature

microRNAs (5):
mmu-miR-135a-5p mmu-miR-135b-5p mmu-miR-24-3p mmu-miR-3065-5p mmu-miR-340-5p

microRNA set: Cep170
